# layer 1 of PrS

Organism: Mus musculus
Source: Enrichr library Allen Brain Atlas
Set type: genes expressed above or below the brain average in a brain structure
Resource: http://www.brain-map.org/

Up-regulated or higher (301):
Nr1h3, Id3, C19ORF18, Lct, Clec12a, Slc14a2, Itga5, Slamf1, Edn1, Rcl1, Net1, Txndc2, Pou4f2, P2rx1, Cth, Col1a2, Scnm1, Mri1, Nup107, Cnn1, Wnt5b, Prdm5, Glis3, Or56a4, Zbtb17,
C12ORF57, Parvg, Adra2c, Antxr1, OR3A3, Slc6a13, Sbf1, Lipk, Reg4, Prf1, Ms4a3, Serpinb12, Tbc1d21, Krt36, Elp1, Itm2a, Tekt5, Tmem221, Cpb2, Elp2, Ccbe1, Foxd1, Itih5, Sinhcaf, Tmem82,
Llph, Rnf4, Wfdc8, Syce2, Trim21, Lrrc39, Ca12, Akap3, Snrnp40, Hgd, Myoc, Zfpm2, Atf7, Fgf21, Wdr36, Ippk, Kctd19, Slc38a11, Or1m1, Fzd2, Cstf3, Tchhl1, Clec10a, Myom1, Mnt,
Ucp1, Or52b2, Serpini2, Vim, Wtip, Amhr2, Cd300lf, Slc24a1, Zkscan17, Nr3c2, Shprh, Il13ra2, Bptf, Slc4a7, Catsperb, Crlf1, Nid1, Cdh20, Hsd17b6, Myl9, Cuzd1, Cnga1, ZNF449, Cst7, C2cd4c,
Clvs2, Pabpc5, Sp110, Gdpd3, Marveld1, Tlr2, OR8H1, Creb5, Gpc4, Rln3, Myl2, Clu, Dcaf6, Abhd15, C12ORF73, Stab1, Alox15, Angptl7, Mustn1, CTRB2, Rbl2, Chd1, Dkk1, Gpr161, Mfap5,
OR1L6, Bgn, Bend7, Kctd4, CYP2C9, Slc15a1, Icam1, Cdh9, Adgrf4, F2r, Smarcd2, Srsf10, Adam20, Slc6a12, C2cd4a, Wnt3a, Gdf15, Teddm1a, Bnc1, Pex12, Slc7a11, Hsd11b2, C21ORF91, Lrp4, Unc45b,
Rbl1, Fat4, Angptl1, Cd93, Gpr33, Hnrnpk, Pygl, Thbd, Lama4, Il1f10, Fgf17, Zbtb16, Slc30a8, Six5, Colec12, Ces4a, Guca2a, Fyco1, Apoa5, Col1a1, Lrrtm4, Carf, Itgb7, Krt8, Nup160,
ZNF362, Sipa1l3, Palld, Mocs3, Ms4a8a, Ankrd53, Dsp, Ythdf3, Dennd2b, Eif4e3, Lonrf3, Btn2a2, Pkia, Lingo2, Mybl1, Itga11, Osmr, Bcas1, ZNF189, Rag1, Rasl10a, Piwil4, Dgkg, Dusp18, HIST1H2BO,
Mrm2, Il1r1, C5ORF45, Ccin, Ctsw, Ski, B4galt4, Fmod, Mrc1, Pygb, C1ORF106, Smarcad1, Cdh16, Fen1, Slc29a4, Tmod4, Rgn, Nt5c2, Spint4, C1d, Rhcg, Map2k4, Efemp1, Vcam1, Irf1,
P4hb, Scaf11, Cxxc1, Ptges3l, Vsig2, Clpx, Rras2, Lyz1, Tacc3, Sun5, Aebp1, Tfcp2l1, Tmcc1, Pkhd1l1, Tmem219, Slc71a2, C3ar1, Btc, Rxfp1, Rprd1a, Marchf3, SLCO1A2, Msr1, Lgals4, Ncln,
Slc22a6, Prox1, Kcng3, Fcgrt, Sh3bp5, Lat, CYP2F1, P2ry6, Epha7, Mrpl1, Tmprss11f, Capn13, B4galt3, Pdgfrb, Mad2l1bp, Fam174a, Cdh19, Lcn9, Heca, Dsg2, Pnmt, Adam29, Add3, Itih2, Ston1,
Gpr141, Rsad2, Dsc3, Lcn2, Nrk, Mcm6, Neurod6, Fn1, Ap4e1, Papln, C1qb, Cel, Ceacam20, Rpusd3, Knl1, Tmem129, Cdc27, Tdo2, Rai2, Slc25a47, Nsl1, C11ORF65, Plekha2, Ptprb, Usp51,
Iqgap2

Down-regulated or lower (300):
Abca7, Abcb4, Abhd4, Abhd8, Abraxas2, Acly, Agrn, Aida, Akr1b10, Akr1d1, Alkbh3, Alpk2, Alppl2, Ankrd13d, Ankrd2, Ankrd6, Apbb2, Apc2, Arid3a, Arl10, Arl2, Arvcf, Asb5, Asb7, Atg12,
Atg2a, Atg9b, Atox1, Bbs7, Bcl2, Bdkrb1, Bex3, Birc2, Birc5, Bpnt2, C10ORF88, C14ORF166, C15ORF27, C17ORF80, C1ORF115, C20ORF194, C2ORF42, Cacng4, Cacng5, Camsap3, Capn3, Caprin1, Capza1, Card9, Carhsp1,
Cbln4, Ccdc81, Ccl1, Ccndbp1, Cdca7, Cdhr3, Cdkal1, Cdkl1, Cdo1, Cdr2, Cela2a, Cep295nl, Cept1, Cetn3, Chst10, Cib2, Cntln, Col2a1, Col9a1, Cops3, Cops5, Coro2a, Crppa, Crybg2, Ctdp1,
Cxcl3, Cyb561d2, Dach2, Dad1, Dcaf15, Dct, Depdc7, Dgcr2, Dhrs13, Dnajb4, Dnajb7, Dnajc24, Drc10, Ebi3, Efna5, Eif3f, Elac2, Elmo1, Elp3, Epha8, Eppk1, Exog, Exosc4, Fads3, Fam135a,
Fam20c, Fastkd2, Fat1, Fcf1, Fdps, Fibp, Folr2, Fosl1, Fut4, Gatad1, Gimap4, Gkap1, Glra2, Gnb3, Golgb1, Gpr75, Grhl2, Gria4, Gspt2, Gtf2ird1, Gtf3c5, Gys1, Hacd1, Hacd4, Haus2,
Haus4, Hdac6, Hebp2, Hexim2, Hlcs, Hlx, Hmga1, Hmgxb3, Hoxb6, Hpcal1, Hs6st2, Iars2, Il17rb, Ing3, Insig1, Isoc1, Itga2b, Itgb1bp1, Jag2, Kat5, Keap1, Kif3a, Klhl14, Klk6, Krt18,
Krtcap2, Lgals8, LGALS9B, Lgr5, Limk2, Lin28b, Lrrc27, Lsm10, Lsm3, Man1b1, Mapk15, Mbip, Med19, Mettl14, Mgat5, Minar1, Mmp15, Mmp7, MORC2, Mospd1, Mphosph9, Mpp4, Mrpl13, Mrpl19, Mrpl54,
Mrps22, Mrps23, Mrps6, mt-Nd3, Myh10, Myh14, Nagk, NAT6, Ndufaf1, Ndufb4, Negr1, Nfatc1, Nit2, Nme2, Nme5, Noc3l, Myc, Nrbp1, Nsun6, Ntaq1, Nucb1, Odf2l, Olig3, Omg, OR13C8,
Paip2b, Pcyt1b, Peg10, Pfkfb3, Pgrmc2, Phb1, Phlpp2, Pla2g6, Plaat1, Plg, Plk3, Ppcdc, Ppp2r2b, Prkcsh, Ptbp2, Ptchd1, Radil, Rassf2, Rfxank, Rimklb, Riok1, Riox2, Rpp21, Rpp30, Rps6ka6,
Rrad, Rragb, Rragc, Sc5d, Scamp3, Scrib, Sdf2, Sfrp2, Sgo2a, Sgsm3, Shisal2b, Sirt4, Slbp, Slc1a6, Slc25a25, Slc35d2, Slc38a7, Slc61a1, Snapc2, Snrpb2, Snx6, Sorcs1, Sox21, Sox5, Spata16,
Spata18, Spef1, Spn, Spryd4, Srbd1, Srxn1, Ssr1, St6gal2, Stx16, Stx17, Susd2, Syce1, Sync, TAS2R16, Tbxas1, Tcf15, Tigd4, Timm23, Tlx2, Tmcc2, Tmed3, Tmem147, Tmem163, Tmem185a, Tonsl,
Traf5, Trim39, Trmt11, Txndc17, Ufd1, Ufsp1, Use1, Uso1, Usp32, Usp8, Wdfy4, Wee2, Wwp2, Xirp2, Yars2, Zbtb24, Zbtb40, Zfand2a, Zfp462, Zfp503, Zfp521, Zfp526, Zfp661, Zmpste24, ZNF266
